# chromosome 16p12.1 deletion syndrome

Organism: Xenopus tropicalis
Source: Alliance of Genome Resources disease annotations
Evidence codes: IEA electronic annotation

A chromosomal deletion syndrome that has material basis in a 520 kb deletion on the short (p) arm of the chromosome at a location designated 16p12.1 and is characterized by developmental delay, craniofacial dysmorphology, and congenital heart defects.

Associated genes (4):
- uqcrc2 (ubiquinol-cytochrome c reductase core protein 2): implicated via orthology, IEA based on UQCR-C2 (Dme)
- mosmo (modulator of smoothened): implicated via orthology, IEA based on CG14182 (Dme)
- polr3e.2 (polymerase (RNA) III (DNA directed) polypeptide E (80kD) gene 2): implicated via orthology, IEA based on Polr3E (Dme)
- polr3e (polymerase (RNA) III (DNA directed) polypeptide E (80kD)): implicated via orthology, IEA based on Polr3E (Dme)

Identifier: DOID:0060399
Synonyms: chromosome 16p12.1 deletion syndrome, 520kb
Parent terms: is a chromosomal deletion syndrome
